Organism: Homo sapiens
Source: Harmonizome
Sets of proteins targeted by drugs by manual literature curation

FNTA, FNTB, KRAS ([(3,7,11-TRIMETHYL-DODECA-2,6,10-TRIENYLOXYCARBAMOYL)-METHYL]-PHOSPHONIC ACID)
CYP1A2, HSP90AA1, HSP90B1 (Rifabutin)
HSP90B1 (1-Methoxy-2-(2-Methoxyethoxy)Ethane; A polyether that is the dimethyl ether derivative of diethylene glycol. (Chemical Entities of Biological Interest Ontology, CHEBI_46784))
IGHG1 ([2'-CARBOXYLETHYL]-10-METHYL-ANTHRACENE ENDOPEROXIDE)
SLC16A10 (D-Tyrosine; An optically active form of tyrosine having D-configuration. (Chemical Entities of Biological Interest Ontology, CHEBI_28479))
F2, PLAU, PRSS1 (2-(2-Hydroxy-Phenyl)-1h-Benzoimidazole-5-Carboxamidine)
UPP1 (1-((2-HYDROXYETHOXY)METHYL)-5-BENZYLPYRIMIDINE-2,4(1H,3H)-DIONE)
CCNA2 (4-(2,4-Dimethyl-Thiazol-5-Yl)-Pyrimidin-2-Ylamine)
MAPK14 (4-[3-(4-FLUOROPHENYL)-1H-PYRAZOL-4-YL]PYRIDINE)
MAPK14 (3-{3-bromo-4-[(2,4-difluorobenzyl)oxy]-6-methyl-2-oxopyridin-1(2H)-yl}-N,4-dimethylbenzamide; A member of the class of benzamides obtained by formal condensation of the carboxy group of 3-{3-bromo-4-[(2,4-difluorobenzyl)oxy]-6-methyl-2-oxopyridin-1-yl}-4-methylbenzoic acid with the amino group of methylamine. (Chemical Entities of Biological Interest Ontology, CHEBI_82715))
PARP1 (2-{3-[4-(4-Fluorophenyl)-3,6-Dihydro-1(2h)-Pyridinyl]Propyl}-8-Methyl-4(3h)-Quinazolinone)
PDE4D (1-(4-Aminophenyl)-3,5-Dimethyl-1h-Pyrazole-4-Carboxylic Acid Ethyl Ester)
GRIA2 ((3R)-3-cyclopentyl-6-methyl-7-[(4-methylpiperazin-1-yl)sulfonyl]-3,4-dihydro-2H-1,2-benzothiazine 1,1-dioxide)
MYH14 ((3aS)-3a-hydroxy-1-phenyl-1,2,3,3a-tetrahydro-4H-pyrrolo[2,3-b]quinolin-4-one)
PYGM (8,9,10-Trihydroxy-7-Hydroxymethyl-3-Methyl-6-Oxa-1,3-Diaza-Spiro[4.5]Decane-2,4-Dione)
CSNK2A1 (5,6-dichloro-1-beta-D-ribofuranosyl-1H-benzimidazole)
MAPK14 (2-fluoro-4-[4-(4-fluorophenyl)-1H-pyrazol-3-yl]pyridine)
F2 (4-(5-BENZENESULFONYLAMINO-1-METHYL-1H-BENZOIMIDAZOL-2-YLMETHYL)-BENZAMIDINE)
FNTA, FNTB (2-CHLORO-5-(3-CHLORO-PHENYL)-6-[(4-CYANO-PHENYL)-(3-METHYL-3H-IMIDAZOL-4-YL)- METHOXYMETHYL]-NICOTINONITRILE)
DPP4 (2-({8-[(3R)-3-AMINOPIPERIDIN-1-YL]-1,3-DIMETHYL-2,6-DIOXO-1,2,3,6-TETRAHYDRO-7H-PURIN-7-YL}METHYL)BENZONITRILE; An aminopiperidine that has formula C20H23N7O2. (Chemical Entities of Biological Interest Ontology, CHEBI_46581))
MYH14 ((3aS)-3a-hydroxy-5-methyl-1-phenyl-1,2,3,3a-tetrahydro-4H-pyrrolo[2,3-b]quinolin-4-one)
PKIA, PRKACA ((S)-1-PHENYL-1-[4-(9H-PURIN-6-YL)PHENYL]METHANAMINE)
TGFBR1 (3-(4-Fluorophenyl)-2-(6-Methylpyridin-2-Yl)-5,6-Dihydro-4h-Pyrrolo[1,2-B]Pyrazole)
FTCD (5-Formyl-5,6,7,8-Tetrahydrofolate)
F2, MIF (3-(4-HYDROXY-PHENYL)PYRUVIC ACID)
F11 (N-(7-CARBAMIMIDOYL-NAPHTHALEN-1-YL)-3-HYDROXY-2-METHYL-BENZAMIDE)
CPB2 (AZD-9684)
SDHA, SDHB, SDHC, SDHD (UBIQUINONE-1; A compound composed of the standard 2,3-dimethoxy-5-methylbenzoquinone nucleus common to ubiquinones; and a side chain of a single isoprenoid unit. (Chemical Entities of Biological Interest Ontology, CHEBI_46234))
F2 (6-CARBAMIMIDOYL-2-[2-HYDROXY-6-(4-HYDROXY-PHENYL)-INDAN-1-YL]-HEXANOIC ACID)
POLK (1,2,3-TRIHYDROXY-1,2,3,4-TETRAHYDROBENZO[A]PYRENE)

Collection: DrugBank Drug Targets
